Organism: Homo sapiens
Source: Enrichr library Rummagene signatures
Set type: gene sets mined from supplementary tables of open-access papers
Resource: https://rummagene.com/

Labelled down (11):
DKK3 COMP FBN1 PIGR FMO3 VRK2 LUM GRP CALB1 ATRIP CHADL

Gene list: PMC4640532-pone.0142570.s002.xlsx-down Unique DEG 12-Unnamed 2
Study: PMC4640532
